Organism: Caenorhabditis elegans
Source: Alliance of Genome Resources disease annotations
Evidence codes: IEA electronic annotation

Associated genes (2):
- haf-8 (HAlF transporter (PGP related)): implicated via orthology, IEA based on TAP2 (Hsa)
- haf-7 (HAlF transporter (PGP related)): implicated via orthology, IEA based on TAP2 (Hsa)

Further genes annotated to more specific terms (4):
K03B8.6 Y46B2A.3 cnp-2 acn-1

Disease: bronchiolitis
A lung disease that is an inflammation of the bronchioles, the smallest air passages of the lungs. It is caused by viruses and bacteria. The disease has symptom cough, has symptom wheezing, has symptom shortness of breath, has symptom fever, has symptom nasal flaring in infants and has symptom bluish skin due to lack of oxygen.
Identifier: DOID:2942
Synonyms: bronchiolitides
Parent terms: is a bronchitis; is a lung disease
Child terms with annotated genes: bronchiolitis obliterans (4)
